microRNA set: NONMMUG041952
Species: Mus musculus
Database: miEAA, NPInter precursor

microRNAs (4):
- mmu-mir-125b-1
- mmu-mir-125a
- mmu-mir-27a
- mmu-mir-27b
